Organism: Homo sapiens
Source: GeneSigDB
Tissue: Leukemia
Study organism: Human
Platform: affy_Mouse430_2
Source paper: PMID 18977325, Figure5f1

Genes (33):
ABCG1, ADAM19, ALAD, ARHGEF1, CD38, CD48, CDCA3, DYRK1B, GPSM2, GSTCD, HDAC9, IFT122, INTS12, KLF2, KNTC1, LSM7, LYN, METTL4, MORN1, OSBPL11, OXR1, PBK, PBXIP1, PIM1, PPP1R16B,
PTPRCAP, RAI1, RASGRP1, SHC1, SLC12A6, SP4, VRK3, WDR33

Signature: Leukemia_Krivtsov08_36genes
Figure 5f. Heat map of expression for 36 probe sets in MLL-rearranged ALL as compared to MLL-germline ALL
